Organism: Mus musculus
Source: Gene Ontology annotations
Aspect: cellular component
Evidence codes: IBA biological aspect of ancestor; IDA direct assay; IEA electronic annotation; IMP mutant phenotype; ISO sequence orthology; ISS sequence or structural similarity; TAS traceable author statement

Genes annotated directly (64):
- Ctnna1 (catenin alpha 1): is active in, IBA | located in, IDA PMID:12695331; IDA (part of skin) PMID:15775979; IDA PMID:19129494; IEA
- Ctnnb1 (catenin beta 1): is active in, IBA | located in, IDA (part of blastoderm cell; part of embryo) PMID:11731229; IDA (part of blastoderm cell; part of compacted morula) PMID:11731229; IDA PMID:12203715; IDA PMID:12494996; 18 more
- Micall1 (microtubule associated monooxygenase, calponin and LIM domain containing -like 1): is active in, IDA (part of endothelial cell) PMID:33972531 | located in, IEA
- Dsg3 (desmoglein 3): located in, ISS
- Apc (APC, WNT signaling pathway regulator): colocalizes with, ISS; ISO | located in, IEA
- Nectin3 (nectin cell adhesion molecule 3): is active in, IBA | located in, IDA PMID:10744716; IDA PMID:12515806; IDA (part of CNS neuron (sensu Vertebrata); part of metencephalon floor plate) PMID:15328010; IDA (part of CNS neuron (sensu Vertebrata); part of medulla oblongata floor plate) PMID:15328010; 4 more
- Abi2 (abl interactor 2): is active in, ISS; ISO | located in, IDA (part of crystallin accumulating cell; part of lens fiber) PMID:15572692; IEA
- Myo1e (myosin IE): located in, IDA PMID:19005011
- Frmd4a (FERM domain containing 4A): is active in, IBA | located in, IEA
- Jag1 (jagged 1): located in, IDA PMID:24715457
- Dsp (desmoplakin): located in, IDA PMID:15479741
- Frmd4b (FERM domain containing 4B): is active in, IBA | located in, IDA PMID:20080746; IEA
- Pgm5 (phosphoglucomutase 5): is active in, IBA | located in, ISO; IEA
- Dlg1 (discs large MAGUK scaffold protein 1): located in, TAS PMID:12766944
- Tjp1: located in, IDA (part of blastoderm cell; part of embryo) PMID:11731229; IDA (part of compacted morula) PMID:11731229; IDA PMID:12203721; IDA (part of ciliary epithelium) PMID:15728677; 1 more
- Sorbs1 (sorbin and SH3 domain containing 1): located in, IDA PMID:10085297; IEA
- Ctnna3 (catenin alpha 3): is active in, IBA | located in, IDA PMID:19129494; IEA
- Zyx (zyxin): located in, IEA; ISO PMID:8940160
- Cdh5 (cadherin 5): is active in, IDA (part of endothelial cell) PMID:33972531; IBA | located in, IDA PMID:19129494; IDA PMID:24806444; IDA PMID:25978380; IEA; 1 more
- Cdh2 (cadherin 2): is active in, IBA | located in, IDA PMID:12052883; IDA (part of cardiac muscle cell) PMID:12203715; IDA PMID:12695331; IDA PMID:15479741; 5 more
- Ctnna2 (catenin alpha 2): is active in, IBA | located in, IDA PMID:12695331; IDA (part of keratinocyte) PMID:15630473; IDA PMID:16457793; IDA PMID:19129494; 1 more
- Nf2 (neurofibromin 2): is active in, IBA | located in, IMP PMID:12695331
- Mtss1 (MTSS I-BAR domain containing 1): located in, IDA PMID:21406566
- Epha5 (Eph receptor A5): located in, IDA PMID:23242526
- Xirp1 (xin actin-binding repeat containing 1): located in, IDA (part of cardiac muscle cell; part of cardiac muscle tissue) PMID:12203715; IEA
- Jup: is active in, IBA | located in, IDA (part of skin) PMID:15775979; IDA (part of trophectoderm) PMID:8582267; IEA; ISO
- Dll1 (delta like canonical Notch ligand 1): located in, IDA PMID:15908431; IDA PMID:24715457; IEA
- Ctnnd2 (catenin delta 2): is active in, IBA | located in, IEA
- Myh9 (myosin, heavy polypeptide 9, non-muscle): located in, IDA PMID:15292239
- Notch1 (notch 1): located in, IDA PMID:24715457
- Cdh3 (cadherin 3): is active in, IBA | located in, IDA (part of ciliary epithelium) PMID:15728677; IDA (part of skin) PMID:15775979; IEA
- Efna5 (ephrin A5): located in, IDA PMID:23242526
- Wnk3 (WNK lysine deficient protein kinase 3): located in, IDA PMID:16275913
- Pals1 (protein associated with LIN7 1, MAGUK family member): is active in, IBA | located in, IDA PMID:21145499; IEA; ISO
- Pacsin2 (protein kinase C and casein kinase substrate in neurons 2): is active in, IDA (part of endothelial cell) PMID:33972531 | located in, IEA
- Sptbn4 (spectrin beta, non-erythrocytic 4): colocalizes with, IDA PMID:11807096
- Vcl (vinculin): is active in, IBA | located in, IDA (part of cell of skeletal muscle) PMID:12203715; IEA; ISO
- Afdn: is active in, IBA | located in, IDA (part of blastoderm cell; part of embryo) PMID:11731229; IDA (part of blastoderm cell; part of compacted morula) PMID:11731229; IDA (part of neurecto-epithelial cell) PMID:12203721; IDA PMID:12515806; 3 more
- Smad7 (SMAD family member 7): colocalizes with, IEA; ISO
- Crb1 (crumbs family member 1, photoreceptor morphogenesis associated): located in, IDA (part of photoreceptor outer segment) PMID:15316081; IEA; ISO
- Ehd4 (EH-domain containing 4): is active in, IDA (part of endothelial cell) PMID:33972531 | located in, IEA
- Mpp3 (membrane protein, palmitoylated 3 (MAGUK p55 subfamily member 3)): located in, IMP PMID:23893895; IEA
- Shroom2 (shroom family member 2): is active in, IBA | located in, IDA PMID:16684770
- Nectin4 (nectin cell adhesion molecule 4): is active in, IBA | located in, IEA; ISO; ISO PMID:11544254
- Dsc2 (desmocollin 2): located in, IDA (part of skin) PMID:15775979
- Trpv4 (transient receptor potential cation channel, subfamily V, member 4): located in, IDA PMID:20413591; IEA
- Dlg5 (discs large MAGUK scaffold protein 5): located in, IDA (part of placenta) PMID:12657639; IDA (part of fibroblast) PMID:17765678
- Rdx (radixin): is active in, IBA | located in, ISO; IEA
- Pkp2 (plakophilin 2): is active in, IBA | located in, ISO; IEA
- Pard3 (par-3 family cell polarity regulator): is active in, IBA | located in, IDA PMID:12203721; IDA PMID:12515806; IDA PMID:20080746; IEA
- Wtip (WT1 interacting protein): is active in, IBA | located in, IEA
- Cyth3 (cytohesin 3): located in, IDA PMID:20080746; IEA
- Pkp3 (plakophilin 3): is active in, IBA | located in, IDA PMID:27375112; IEA
- Mpp4 (membrane protein, palmitoylated 4 (MAGUK p55 subfamily member 4)): is active in, IBA | located in, IDA (part of outer limiting layer of retina) PMID:15914641; IEA; ISO
- Shroom3 (shroom family member 3): is active in, IBA | located in, IDA PMID:10589677; IEA
- Esam (endothelial cell-specific adhesion molecule): is active in, IBA | located in, IDA PMID:11279107; IEA
- Tmigd1 (transmembrane and immunoglobulin domain containing 1): located in, IEA; ISO (part of intestinal epithelial cell) PMID:33129760
- Cd99l2 (CD99 antigen-like 2): located in, IDA (part of endothelial cell) PMID:17344467
- Add1 (adducin 1): is active in, IBA | located in, IMP PMID:25978380; ISO
- Ctnnd1 (catenin delta 1): is active in, IDA (part of endothelial cell) PMID:33972531; IBA | located in, IDA (part of skin) PMID:15775979; IDA PMID:19267394; IDA PMID:27375112; IEA; 1 more
- Tgm1 (transglutaminase 1, K polypeptide): located in, IDA PMID:10567386
- Cdh1 (cadherin 1): is active in, IBA | located in, IDA PMID:11706048; IDA PMID:12494996; IDA PMID:12695331; IDA PMID:15292239; 14 more
- Nectin1 (nectin cell adhesion molecule 1): is active in, IBA | located in, IDA PMID:12515806; IDA (part of CNS neuron (sensu Vertebrata); part of metencephalon floor plate) PMID:15328010; IDA (part of CNS neuron (sensu Vertebrata); part of medulla oblongata floor plate) PMID:15328010; IDA (part of commissural neuron; part of metencephalon floor plate) PMID:15328010; 4 more
- Magi1 (membrane associated guanylate kinase, WW and PDZ domain containing 1): located in, IDA PMID:15908431

Genes annotated directly: located in, IEA (28):
Arhgap24, Adam10, Epb41l5, Pdzd11, Sdcbp, Adam15, Tmem204, Synm, Epha4, Efnb2, Plekha7, Tjp2, Nexn, Ajm1, Cyth1, Vezt, Nphp1, Ppp1r9b, Gm1123, Tmem47, Fmn1, Pip5k1c, Tbcd, Kifc3, Tspan33,
Camsap3, Tnk2, Cyth2

Genes annotated directly: located in, ISO; IEA (4):
Dag1 Ddx6 Fer Lama3

Genes annotated directly: located in, ISS; IEA; ISO (7):
Sh3bp1 Cxadr Ahi1 Klhl24 Mpp7 Ceacam1 Ptprm

Genes annotated directly: located in, IEA; ISO (22):
- Ssx2ip (SSX family member 2 interacting protein)
- Vegfa (vascular endothelial growth factor A)
- Snap23 (synaptosomal-associated protein 23)
- Flot1 (flotillin 1)
- Frs2 (fibroblast growth factor receptor substrate 2)
- Ndrg1 (N-myc downstream regulated gene 1)
- Bmpr2 (bone morphogenetic protein receptor type 2)
- Plpp3 (phospholipid phosphatase 3)
- Alox8 (arachidonate 8-lipoxygenase)
- Ccdc85c (coiled-coil domain containing 85C)
- Ppp1ca (protein phosphatase 1 catalytic subunit alpha)
- Cnot12 (CCR4-NOT transcription complex subunit 12)
- Fermt2 (fermitin family member 2)
- Tln1 (talin 1)
- Ccdc85b (coiled-coil domain containing 85B)
- Flot2 (flotillin 2)
- Rnd1 (Rho family GTPase 1)
- Actb (actin, beta)
- Cdc42ep4 (CDC42 effector protein 4)
- Niban2 (niban apoptosis regulator 2)
- Ccdc85a (coiled-coil domain containing 85A)
- Cdca3 (cell division cycle associated 3)

Genes annotated directly: is active in, IBA (43):
Cdh26 Fat1 Pkp1 Pdlim5 Cdh13 Fat4 Cdh17 Cdh12 Msn Pdlim1 Pdlim4 Ldb3 Cdh7 Ppp1r13b Shroom1 Lrrc7 Trp53bp2 Celsr1 Cdh18 Pdlim2 Pkp4 Cdhr18 Fat3 Cdh24 Hmcn1
Cdh15 Cdh11 Cdh4 Celsr2 Vinac1 Cdh8 Cdh20 Cdh9 Pard3b Cdh19 Pdlim3 Ezr Cdh6 Cdh22 Ajuba Celsr3 Cdh10 Shroom4

Genes annotated directly: located in, ISO (7):
- Ceacam2 (CEA cell adhesion molecule 2)
- Itga6 (integrin alpha 6)
- Itgb1 (integrin beta 1 (fibronectin receptor beta))
- Keap1 (kelch-like ECH-associated protein 1)
- Lmo7 (LIM domain only 7)
- Lyn (Lyn proto-oncogene, Src family tyrosine kinase)
- Oxtr (oxytocin receptor)

Genes annotated directly: is active in, IBA | located in, ISS; IEA; ISO (4):
- Fat2 (FAT atypical cadherin 2)
- Limd1 (LIM domains containing 1)
- Arvcf (armadillo repeat gene deleted in velocardiofacial syndrome)
- Scrib (scribbled planar cell polarity)

Genes annotated directly: is active in, IBA | located in, IEA; ISO (5):
- Ajap1
- Frmd5 (FERM domain containing 5)
- Jcad (junctional cadherin 5 associated)
- Pdlim7 (PDZ and LIM domain 7)
- Pof1b (premature ovarian failure 1B)

Further genes annotated to more specific terms (4):
Lin7a, Lin7b, Lin7c, Nectin2

GO term: adherens junction
A cell-cell junction composed of the epithelial cadherin-catenin complex. The epithelial cadherins, or E-cadherins, of each interacting cell extend through the plasma membrane into the extracellular space and bind to each other. The E-cadherins bind to catenins on the cytoplasmic side of the membrane, where the E-cadherin-catenin complex binds to cytoskeletal components and regulatory and signaling molecules.
Identifier: GO:0005912
Synonyms: cell-cell adherens junction
Parent terms: is a cell-cell junction
Child terms with annotated genes: spot adherens junction (3); zonula adherens (7); MPP7-DLG1-LIN7 complex (5)
